Sick Sinus Syndrome 2, Autosomal Dominant
Homo sapiens, Rat Genome Database disease ontology annotations

Identifier: DOID:9003749
Synonyms: atrial fibrillation with bradyarrhythmia; sick sinus syndrome 2; SICK SINUS SYNDROME 2 WITH OR WITHOUT CARDIAC NONCOMPACTION AND/OR ASCENDING AORTA DILATION; Sinus Bradycardia Syndrome, Familial, Autosomal Dominant; Sinus Node Disease, Familial, Autosomal Dominant; SSS2
Parent terms: is a sick sinus syndrome
Evidence codes: EXP inferred from experiment; IAGP association of genotype and phenotype

Genes annotated directly (1):
- HCN4 (hyperpolarization activated cyclic nucleotide gated potassium channel 4): EXP from CTD; IAGP from ClinVar; IAGP from OMIM; 9 more
